Organism: Homo sapiens
Source: Harmonizome dataset GAD Gene-Disease Associations
Set type: disease
Association: gene-disease associations curated from genetic association studies
Measurement: genetic association by data aggregation from genome-wide association and other genetic association studies

Genes (359):
BAZ1B, GNB3, TBL2, RXRG, JAZF1, MMP26, TRPM6, MAF, CAMK1D, PRKCD, KLF2, APLN, SMAD6, BCL11A, SCGB1A1, GIP, MVK, STRA13, MADD, GCKR, CCR5, APOA4, MLXIPL, ACE2, ICAM4,
PBX2, CDC123, SLC35G5, MT-ND3, ACE, APOC3, SLCO1B1, CXCR4, NOS3, PPARGC1A, STK33, ADIPOR1, CPVL, ITGB6, WFS1, INSR, AGER, TSC22D1, VEGFA, APOA5, AP3S1, TTC39B, IL10, LIPC, CD36,
MT-TE, TNF, TCF7L2, ABCA1, MBL2, AGTR1, ENPP1, ADRA2A, HSD11B1, RAPGEF1, ADD1, TSPAN9, HMOX1, TRPM2, LPL, SYN2, RETN, SERPINE1, KLF5, ALDH2, DUSP9, MT-TR, RBP4, TMEM18, CCL11,
CAMTA1, PPARGC1B, MAN2A1, IL4R, AGTR2, MTNR1B, MT-TK, PTPN1, GCG, PTER, IL1A, DDAH2, FADS2, IL1B, ALDH7A1, NOTCH2, NPC1, LEPROT, FABP1, NEUROG3, ESR1, STRA6, KCTD15, MCF2L2, TLR4,
DCD, LTA, CYP2J2, GALNT2, CSF2, SLC15A4, HNF1B, ACAD10, SMARCAD1, DDAH1, PDK1, PCSK9, ADRA2C, IGFBP3, G6PC2, CYP11B2, PON2, ETV5, ITGA2, CLCN6, NPPA, PKN2, MT-TQ, ANGPTL3, C2CD4B,
SNTG1, HMGA1, AHSG, CRP, GHRL, ACSS2, IL6, CCDC190, KLF4, IL4, CETP, ADIPOQ, SLCO1A2, SLC2A2, ABCC8, CBL, CYP2D6, SEC16B, PTPN22, NLRC5, ARHGEF11, ADAMTS9, LDLR, SLC2A10, FABP2,
CTLA4, UTS2, KIF11, DNAJC11, MMAB, VCAM1, FGF2, TRIB1, NOS1AP, KCNQ1, NOTCH1, IGFBP1, IL1RN, MT-ND4, IRS1, AHI1, MYH9, KCNJ11, GCK, CEACAM1, PLTP, HLA-DQA1, HTR2C, SELE, CRY2,
ADAM30, SLC11A1, MMP2, NOS2, CRTC2, BUD13, CXCL12, PPARD, CYP2C8, EXT2, MT-ND1, INS, LTC4S, CD14, GSTP1, MS4A2, KLF11, NRF1, HLA-DRB1, HMGCR, SARS1, STXBP3, APOC2, GNPDA2, HLA-B,
IL5RA, IL13, LEPR, CYP3A4, IL18, INSIG1, PROX1, SCNN1A, ICAM1, PTPRS, APOC1, PBX1, PRKCB, UBE2E2, SLC27A1, FGA, HHEX, CDKN2B, LGR5, CDCA3, GREM1, IL6R, CDKAL1, ADIPOR2, HP,
KCNJ15, LMNA, SREBF1, DGKB, NAMPT, CAT, APOA1, IAPP, KLF10, NPY, F7, RHOA, AHI1-DT, C5, PTPRD, TFB1M, APOB, MMP3, GSTT1, RASAL2, TFRC, HNF4A, LCAT, PPARG, MAS1,
OGG1, THADA, APOC4, SLC2A1, MAP3K5, CCL2, SOD1, STXBP4, FADS1, FAS, PTGS2, NEGR1, CELSR2, SUMO4, ADH1B, SLC12A3, PRKCZ, AKT1, CACNA1G, HAVCR1, CHN2, APOA2, TSPAN8, CDKN2A, C1orf167,
PDX1, VAMP3, ATG9B, CYP2C19, KLF15, IGFBP2, MIF, STK11, CLCC1, LIPG, NFKB1, PON1, MTHFR, APOE, TGM2, F2, SLC27A4, ADRA2B, HNF1A, LPIN2, POU2F1, F5, HFE, PIGF, BCL7B,
CASQ1, SELP, ACACB, STK32C, SPP1, CAP1, UCP3, ADRB3, SNAP23, SLC30A8, ADCY5, IGF2BP2, ACAA2, BDKRB2, C2CD4A, PKLR, TGFB1, AQP2, VAMP2, SRR, SH2B1, PCSK1, IDE, CYP2C9, KLF16,
IGF1, GSTM1, TRPM7, FGB, UCP1, IRS2, BDNF, SLC2A4, MTCH2, SOD2, TCF7, MT-CO1, TNFRSF1B, EDN1, CD40, CACNA1E, AGT, FTO, VDR, LEP, PIK3CA, MAPK8, MC4R, RBMS1, KCTD12,
FRMD3, UCP2, RHOQ, ADRB2, CAPN10, ASPSCR1, GC, PRKAA2, TCF20

Gene list: type 2 diabetes
disease cluster belonging to disease group metabolic (Genetic Association Database)
